ZTTK syndrome
Drosophila melanogaster, Alliance of Genome Resources disease annotations

A syndrome characterized by delayed psychomotor development and intellectual disability that has material basis in heterozygous mutation in the SON gene on chromosome 21q22.

Identifier: DOID:0060953
Synonyms: SON-RELATED CONDITION; Zhu-Tokita-Takenouchi-Kim syndrome; ZTTK MULTIPLE CONGENITAL ANOMALIES-MENTAL RETARDATION SYNDROME; ZTTKS
Parent terms: is a autosomal dominant disease; is a intellectual disability; is a syndrome; is a Musculoskeletal Abnormalities; is a Multiple Abnormalities; is a Psychomotor Disorders
Evidence codes: IEA electronic annotation

Associated genes (1):
- Son (Son RNA binding protein): implicated via orthology, IEA based on SON (Hsa), Son (Mmu)
